Set: ehf
Organism: Homo sapiens
Source: Harmonizome dataset GeneRIF Biological Term Annotations
Set type: biological term
Association: gene-biological term associations from literature-supported statements describing functions of genes
Measurement: association by literature curation
ets homologous factor. This gene encodes a protein that belongs to an ETS transcription factor subfamily characterized by epithelial-specific expression (ESEs). The encoded protein acts as a transcriptional repressor and may be involved in epithelial differentiation and carcinogenesis. Three transcript variants encoding different isoforms have been found for this gene. [provided by RefSeq, Jun 2011] (NCBI Entrez Gene Database, 26298)

Genes (4):
SPIB, HCK, CFTR, EHF
